Organism: Homo sapiens
Source: miEAA, miRTarBase mature

microRNAs (7):
- hsa-miR-26b-5p
- hsa-miR-335-5p
- hsa-miR-520f-5p
- hsa-miR-548az-5p
- hsa-miR-548n
- hsa-miR-548t-5p
- hsa-miR-6507-3p

microRNA set: EFNA2
